Cdx4-5FU vs MIY-5FU DOWN(FDR<0.1)
Homo sapiens, Enrichr library Enrichr Users Contributed Lists 2020

Set type: gene lists contributed by users
Resource: https://maayanlab.cloud/Enrichr

Genes (164):
ADAM19, ADORA3, AGPAT2, AHRR, ALDH3A2, AMMECR1, ANKRD22, ANKRD28, ANKRD44, ANXA1, ARL11, ARMC8, ARPP21, ARSB, ATP6V0A1, ATP6V0D2, ATRN, BEX4, C1GALT1, C1QA, C1QB, C1QC, C5AR2, CADM1, CALR,
CCDC125, CD63, CDC14A, CDC42EP3, CDH1, CEACAM1, CEACAM5, CEACAM6, CEACAM7, CEBPE, CELF2, CFTR, CHDH, CHST13, CLDN15, CNR2, CYB561D2, DAGLB, DHCR24, DIO2, DNAJC3, DNASE2B, DOCK5, DPP7, ETS1,
FGD4, FLI1, FMR1, GALNT4, GAPT, GMIP, GNAI1, GOLIM4, GPR160, HIPK3, HSD17B7, HVCN1, IDH1, IKZF1, IKZF3, KBTBD8, KCNJ5, KDM8, KLF4, KLF5, KMO, LANCL2, LMTK2, LPGAT1, LPO,
LRG1, LTBP1, MAFB, MAOB, MAPKAPK3, MAPRE2, MBNL1, MC5R, MGLL, MLEC, MNS1, MSRA, NAGPA, NETO2, NOMO1, NOMO2, NOMO3, NQO2, NR2C2AP, NRF1, OPHN1, P2RY1, P2RY12, P2RY13, P2RY14,
PDE5A, PNPLA7, POC1B-GALNT4, PPBP, PRAM1, PRG2, PRKAG1, PRSS57, PSG1, PSG3, PSG4, PSG6, PSG7, PSG8, PSG9, PTAR1, PTGS1, PTPRR, RAB3IL1, RFXANK, RGS14, RNASE6, RNF125, RNF144B, RPIA,
RPRM, SAMD5, SCN3A, SEC16B, SEPHS2, SERPINB10, SH3KBP1, SHROOM2, SLC22A15, SLC25A13, SLC39A8, SLC40A1, SNAPC5, SPINT1, SPN, SPTLC1, STX3, SUCNR1, SVEP1, SVIP, SYNE1, TAOK3, TCHH, TEX2, TFEC,
TIAM1, TIAM2, TMC7, TMEM216, TNN, TPSAB1, TPSB2, TRPM6, UAP1L1, UBAC2, UBASH3A, USP46, WDR41, ZSCAN29
